M16.51 Protein synthesis
Homo sapiens, BloodGen3 blood transcription modules

Module aggregate: A33
Method: co-expression across 16 blood transcriptome conditions

Genes (43):
ABHD2, ADM2, AGFG1, CAPG, DDAH2, GRAMD1A, H1-2, H2BC12, HLA-C, HMGN2, KIAA0930, LOC641798, LOC644162, LOC645609, LOC653888, LYPLA2, MAGEL2, HS.311855, HS.473255, MAPKAPK2, MFAP3, MLX, MOB3A, MPST, MRPL28, NRBP1,
PHF23, PRDX6, PSENEN, PURG, PXK, SEC24C, SHMT1, SLC43A3, SLX1A, SP1, SULT1A3, THBS3, TMED1, TOR4A, TRIM29, TUBA1A, WAPL
